# snRNA 3'-end processing

Organism: Xenopus laevis
Source: Gene Ontology annotations
Aspect: biological process
Evidence codes: IEA electronic annotation; ISS sequence or structural similarity

Any process involved in forming the mature 3' end of an snRNA molecule.

Genes annotated directly (2):
- ints8.S (integrator complex subunit 8 S homeolog): acts upstream of or within, IEA
- ints9.S (integrator complex subunit 9 S homeolog): acts upstream of or within, ISS; IEA

Further genes annotated to more specific terms (2):
ints1.L, usb1.L

Identifier: GO:0034472
Synonyms: snRNA 3' end processing
Parent terms: is a snRNA processing; is a RNA 3'-end processing
Child terms with annotated genes: U2 snRNA 3'-end processing (1); U6 snRNA 3'-end processing (1)
